Organism: Homo sapiens
Source: Human Phenotype Ontology gene annotations

Genes with this phenotype in their diseases (12):
- SNORD115-1 (small nucleolar RNA, C/D box 115-1): Prader-Willi syndrome (OMIM:176270, 55/244)
- MCTP2 (multiple C2 and transmembrane domain containing 2): Distal deletion 15q syndrome (ORPHA:1596, frequent)
- NPAP1 (nuclear pore associated protein 1): Prader-Willi syndrome (OMIM:176270, 55/244)
- SNORD116-1 (small nucleolar RNA, C/D box 116-1): Prader-Willi syndrome (OMIM:176270, 55/244)
- SNHG14 (small nucleolar RNA host gene 14): Prader-Willi syndrome (OMIM:176270, 55/244)
- PWRN1 (Prader-Willi region non-protein coding RNA 1): Prader-Willi syndrome (OMIM:176270, 55/244)
- MKRN3-AS1 (MKRN3 antisense RNA 1): Prader-Willi syndrome (OMIM:176270, 55/244)
- MAGEL2 (MAGE family member L2): Prader-Willi syndrome (OMIM:176270, 55/244)
- PWAR1 (Prader Willi/Angelman region RNA 1): Prader-Willi syndrome (OMIM:176270, 55/244)
- HERC2 (HECT and RLD domain containing E3 ubiquitin protein ligase 2): Prader-Willi syndrome (OMIM:176270, 55/244)
- MKRN3 (makorin ring finger protein 3): Prader-Willi syndrome (OMIM:176270, 55/244)
- MTM1 (myotubularin 1): X-linked myotubular myopathy (OMIM:310400, 35/39)

Further genes annotated to more specific terms (3):
- PRPS1 (phosphoribosyl pyrophosphate synthetase 1)
- FGFR3 (fibroblast growth factor receptor 3)
- USP9X (ubiquitin specific peptidase 9 X-linked)

Phenotype: Low 1-minute APGAR score
Identifier: HP:0030918
Synonyms: Low one-minute APGAR score
Parent terms: is a Low APGAR score
Child terms with annotated genes: 1-minute APGAR score of 0 (1); 1-minute APGAR score of 1 (2)
